Organism: Homo sapiens
Source: DisGeNET, all sources
Class: Disease or Syndrome

Score 0.3 or more (4):
- GBA1 (glucosylceramidase beta 1)
- SNCA (synuclein alpha)
- CHIT1 (chitinase 1)
- ACE (angiotensin I converting enzyme)

Score below 0.1, mostly text-mined (14):
GBA1LP, APP, CD34, CRK, MAPK14, KRT14, MAPK1, SST, AIMP2, GRAP2, AHSA1, RNF19A, POLDIP2, GRDX

Disease: Gaucher Disease, Type 3 (disorder)
UMLS: C0268251
